Organism: Homo sapiens
Source: DisGeNET, all sources
Class: Disease or Syndrome

Score 0.3 or more (3):
IFNGR1, STAT1, IFNG

Score 0.1 to 0.3 (4):
IL12RB1, SLC11A1, TLR2, TNF

Score below 0.1, mostly text-mined (176):
IFNGR2, IL10, IL1B, GATA2, IFNA1, IFNA13, HSPD1, IL12B, IL17A, STAT3, TYK2, NOD2, IKBKG, ISG15, CAMP, IRF8, IFNB1, IL9, MYD88, MAPK1, ARHGEF2, CD1B, CYBB, ELANE, HLA-DRB1,
HSPE1, IL1A, RPSA, MNAT1, P2RX7, PRKN, PSMD7, SFTPD, TLR4, TP63, RABEPK, LANCL1, EBNA1BP2, ATG16L1, IL23R, ARMH1, H3P28, ACACA, ADA, AKT1, ALB, ANGPT2, ANXA1, ANXA2, STS,
BCL2A1, CASP3, CD9, MS4A1, CD28, CD40LG, LRBA, CEACAM5, CCR5, CRK, MAPK14, CTSB, CTSG, DECR1, ESAT, ESRRA, FCN2, FOXO1, FN1, GCH1, GCHFR, GFI1, CXCR3, HIF1A, HLA-DQB1,
HMOX1, IFNAR2, IKBKB, IL2, IL7, IL12A, IL15, IRF1, ITGAM, JAK1, LGALS3, LTA4H, MBL2, MMP9, MTHFR, NCAM1, NFKBIA, NOS2, P2RX4, PRDX1, PAWR, PIK3CA, PIK3CB, PIK3CD, PIK3CG,
PPARA, PPBP, PTEN, PTGS2, PTPN2, RORC, CXCL11, SDC4, SMPD2, SOAT1, SPP1, STAT2, STAT4, STK11, TAP2, TRBV20OR9-2, TGFB1, TLR1, TNFRSF1B, TWIST1, CXCR4, TFEB, AIMP2, SOCS1, CDK5R1,
RAB29, IL32, GRAP2, AIM2, ABCB6, OPTN, EBI3, TLR6, IRF9, AHSA1, CAMKK2, TMED2, TPPP, FSTL1, CHP1, SIRT3, AP4E1, RNF19A, POLDIP2, IL37, PYCARD, TBK1, CD209, NTM, IRAK4,
NT5C3A, TLR9, KRT20, DRAM1, SMPD3, SPPL2A, CDCA5, NLRP3, BATF2, LRRK2, RBM45, NRSN1, BTNL9, MPEG1, CLEC9A, MIRLET7E, MIR132, MIR148A, MIR20A, MIR27A, MIR29A, VTRNA2-1, H3C9P, UPK3B, LINC02605,
H3P19

Disease: Mycobacterium Infections
UMLS: C0026918
